Organism: Canis lupus familiaris
Source: Gene Ontology annotations
Aspect: biological process
Evidence codes: IEA electronic annotation

Genes annotated directly (1):
- EIF2S1 (eukaryotic translation initiation factor 2 subunit alpha): involved in, IEA

GO term: negative regulation of translational initiation in response to stress
Any process that stops, prevents or reduces the rate of translation initiation as a result of a stimulus indicating the organism is under stress.
Identifier: GO:0032057
Synonyms: down regulation of translation initiation in response to stress; down-regulation of translation initiation in response to stress; downregulation of translation initiation in response to stress
Parent terms: is a negative regulation of translational initiation; part of response to stress
